Gene list: lipoprotein particle binding
Species: Homo sapiens
Database: Harmonizome dataset GO Molecular Function Annotations 2025
Description: Interacting selectively and non-covalently with a lipoprotein particle. A lipoprotein particle, also known as a lipoprotein, is a clathrate complex consisting of a lipid enwrapped in a protein host without covalent binding in such a way that the complex has a hydrophilic outer surface consisting of all the protein and the polar ends of any phospholipids. (Gene Ontology, GO_0071813)
Link: http://amigo.geneontology.org/amigo/term/GO:0071813
Set type: molecular function
Association: gene-molecular function associations from curated gene annotations
Measurement: association by literature curation

Genes (24):
APOA2, APOL2, APOL5, CD36, CDH13, COLEC12, CSRP1, GPIHBP1, HSPD1, LDLR, LIPC, LPL, MAPT, MSR1, PCSK9, PLTP, SAMD1, SCARB1, SCARF1, SORL1, STAB1, STAB2, THBS1, TREM2
